Disease: hypermethioninemia
Species: Homo sapiens
Database: Rat Genome Database disease ontology annotations
Description: An amino acid metabolic disorder that involves an excess of the amino acid methionine, in the blood. This condition can occur when methionine is not broken down properly in the body.
Identifier: DOID:0050544
Synonyms: deficiency of methionine adenosyltransferase; Hepatic Methionine Adenosyltransferase Deficiency; Hypermethioninemia, Isolated Persistent; MAT1A-RELATED CONDITION; MAT DEFICIENCY; MAT I/III DEFICIENCY
Parent terms: is a amino acid metabolic disorder
Child terms with annotated genes: glycine N-methyltransferase deficiency (1); hypermethioninemia due to adenosine kinase deficiency (1); hypermethioninemia with deficiency of S-adenosylhomocysteine hydrolase (1)
Evidence codes: EXP inferred from experiment; IAGP association of genotype and phenotype

Genes annotated directly (3):
- AHCY (adenosylhomocysteinase): EXP from CTD PMID:26974671
- GNMT (glycine N-methyltransferase): EXP from CTD PMID:11596649
- MAT1A (methionine adenosyltransferase 1A): EXP from CTD; IAGP from ClinVar; IAGP from OMIM; 15 more

Further genes annotated to more specific terms (1):
ADK
